# decreased circulating hdl cholesterol level

Organism: Mus musculus (genes given as human orthologs)
Source: Harmonizome dataset MPO Gene-Phenotype Associations
Set type: phenotype
Association: gene-phenotype associations from phenotyping studies of knockout mice
Measurement: association by various assays depending on phenotype

reduced amount in the blood of the small lipoprotein:cholesterol complex that transports cholesterol out of the arteries and to the liver for reprocessing or excretion (Mammalian Phenotype Ontology, MP_0000186)

Genes (79):
ABCA1, ABCA7, ABCC6, ACADS, ACOT11, ACTB, ADGRF5, ADIPOR2, ADORA2B, AHCYL1, AKAP9, ANGPTL3, ANGPTL4, APOA1, APOA2, APOA4, APOB, APOBEC1, APOC3, APOE, APOM, BHMT, CBX6, CDH23, CLPS,
DBN1, DLG2, ELMOD1, FAM117B, FGL1, FOXA1, GHR, GHRHR, GPAM, GPIHBP1, HIF1AN, HPN, IRS1, KCNE3, KIT, LCAT, LCH, LDLR, LIPA, LPL, MBTPS1, MIA2, MIER1, MIR122, MTTP,
MYO6, MYO7A, MYSM1, NCOA3, NDST3, NPC1L1, NR0B2, NSUN2, P2RY13, PABPC4, PCSK9, PEMT, PEX2, PITPNM1, PLA2G12B, PLTP, PLVAP, PNPLA2, PPARD, PRKAB1, PRKCI, RAPGEF3, RORA, SAMD4A, SIK3,
TNFSF4, USH1C, VANGL2, XPNPEP1

Link: http://www.informatics.jax.org/searches/Phat.cgi?id=MP:0000186
